Organism: Homo sapiens
Source: miEAA, miRWalk GO mature

microRNAs (30):
- hsa-let-7a-5p
- hsa-let-7b-5p
- hsa-let-7c-5p
- hsa-let-7e-5p
- hsa-miR-106b-5p
- hsa-miR-1229-3p
- hsa-miR-128-3p
- hsa-miR-1301-3p
- hsa-miR-148b-3p
- hsa-miR-16-5p
- hsa-miR-17-5p
- hsa-miR-181b-5p
- hsa-miR-185-5p
- hsa-miR-192-5p
- hsa-miR-193b-3p
- hsa-miR-21-5p
- hsa-miR-215-5p
- hsa-miR-23a-3p
- hsa-miR-26a-5p
- hsa-miR-26b-5p
- hsa-miR-30a-5p
- hsa-miR-31-5p
- hsa-miR-326
- hsa-miR-330-3p
- hsa-miR-335-5p
- hsa-miR-34a-5p
- hsa-miR-361-5p
- hsa-miR-615-3p
- hsa-miR-760
- hsa-miR-9-5p

microRNA set: GO0016773 phosphotransferase activity alcohol group as acceptor
